# GOBP_POSITIVE_REGULATION_OF_LIPID_STORAGE

Organism: Mus musculus
Source: MSigDB 2026.2.Mm, GO biological process

positive regulation of lipid storage

Members (22):
- Acacb (acetyl-Coenzyme A carboxylase beta)
- Apob (apolipoprotein B)
- Asxl2 (ASXL transcriptional regulator 2)
- C3 (complement component 3)
- Cd36 (CD36 molecule)
- Ehd1 (EH-domain containing 1)
- Hilpda (hypoxia inducible lipid droplet associated)
- Ikbke (inhibitor of kappaB kinase epsilon)
- Lpl (lipoprotein lipase)
- Msr1 (macrophage scavenger receptor 1)
- Nfkb1 (nuclear factor of kappa light polypeptide gene enhancer in B cells 1, p105)
- Nr1h2 (nuclear receptor subfamily 1, group H, member 2)
- Pla2g10 (phospholipase A2, group X)
- Plin2 (perilipin 2)
- Plin3 (perilipin 3)
- Plin5 (perilipin 5)
- Scarb1 (scavenger receptor class B, member 1)
- Srebf2 (sterol regulatory element binding factor 2)
- Taok3 (TAO kinase 3)
- Tmem135 (transmembrane protein 135)
- Vstm2a (V-set and transmembrane domain containing 2A)
- Zc3h12a (zinc finger CCCH type containing 12A)

Exact source: GO:0010884
